Organism: Homo sapiens
Source: Harmonizome dataset DGIdb Drug Targets 2026
Set type: drug
Association: protein-drug associations by data aggregation and curation
Measurement: association by data aggregation

Genes (15):
HTR1F, HTR1E, CHRM4, HTR6, HTR7, CHRM1, HTR1D, HTR1B, CHRM5, HTR2B, HTR2C, CHRM2, CHRM3, HTR1A, HTR2A

Set: XANOMELINE
A tetrahydropyridine that has formula C14H23N3OS. (Chemical Entities of Biological Interest Ontology, CHEBI_10056)
Link: https://dgidb.org/results?searchType=drug&searchTerms=XANOMELINE
